Organism: Drosophila melanogaster
Source: FlyEnrichr
Each entry lists genes predicted for the term from their co-expression with genes already linked to it.

## regulation of cytokinesis (GO:0032465)
Genes: Dis3, hyx

## regulation of cytoplasmic translation (GO:2000765)
Genes: Dis3

## regulation of defense response to bacterium (GO:1900424)
Genes: Icmt, Ipk2

## regulation of double-strand break repair (GO:2000779)
Genes: Sym, rod

## regulation of early endosome to late endosome transport (GO:2000641)
Genes: Wnt5, Prp40, Src42A

## regulation of endocrine process (GO:0044060)
Genes: Ran

## regulation of establishment of cell polarity (GO:2000114)
Genes: Brf, pins, Chro, XNP, drosha

## regulation of establishment of protein localization (GO:0070201)
Genes: pds5, Nup154, BubR1, Ge-1, emb, cnk, Spc105R

## regulation of exocytosis (GO:0017157)
Genes: Exo84, Cdk5, pins, Ada3

## regulation of gene silencing by miRNA (GO:0060964)
Genes: Prp40, CoRest, pea

## regulation of heart morphogenesis (GO:2000826)
Genes: Vang, Ge-1, emb, Pak3, Iswi, koi, BubR1

## regulation of hematopoietic stem cell differentiation (GO:1902036)
Genes: Vang, Klp61F, aop, CycY, koi, Ge-1, pav, emb

## regulation of histone deacetylation (GO:0031063)
Genes: nito, Chro, Prp40, CoRest, pzg

## regulation of hormone levels (GO:0010817)
Genes: dx, hang, nito, pds5, Spc105R, fs(1)h

## regulation of insulin receptor signaling pathway (GO:0046626)
Genes: Wnt5, Src42A, disp, pod1, Tollo

## regulation of intracellular pH (GO:0051453)
Genes: pzg, pod1, Ino80, Tollo, sdk, psq, CtBP, Wnt5

## regulation of mRNA 3'-end processing (GO:0031440)
Genes: Su(var)205, Bub3, pch2, U2af50

## regulation of mRNA export from nucleus (GO:0010793)
Genes: ZIPIC

## regulation of mitochondrial translation (GO:0070129)
Genes: Gcn5, Prp19, grau

## regulation of mitotic cell cycle (GO:0007346)
Genes: CoRest, Chro, Prp40, pzg

## regulation of mitotic cell cycle phase transition (GO:1901990)
Genes: nito, pzg, Cap-D2, Cenp-C

## regulation of multicellular organism growth (GO:0040014)
Genes: Caf1-55, Bub3, Prp40, Uba2, Cbp80, Cpsf100, hay

## regulation of nucleocytoplasmic transport (GO:0046822)
Genes: BubR1, Klp67A, polo, Incenp

## regulation of nucleus size (GO:0097298)
Genes: Nup154, BubR1

## regulation of proteasomal protein catabolic process (GO:0061136)
Genes: nito, pds5, Nup154

## regulation of proteasome assembly (GO:0090364)
Genes: Klp61F, pav, Cap-D2, CoRest, Sym, sti, feo, rod

## regulation of protein export from nucleus (GO:0046825)
Genes: BubR1, Nup154, CoRest, pav

## regulation of protein import into nucleus (GO:0042306)
Genes: BubR1, Nup154

## regulation of protein localization to nucleus (GO:1900180)
Genes: dup, Nup154, nito, rig, CycD

## regulation of protein transport (GO:0051223)
Genes: cpa, Sec6, vimar

## regulation of protein ubiquitination (GO:0031396)
Genes: nito, CoRest, BubR1

## regulation of pupariation (GO:0106023)
Genes: pds5, l(2)gd1, Ge-1, Wdr24, dos, mei-41

## regulation of retinal cell programmed cell death (GO:0046668)
Genes: Prp40, Chro, Caf1-55, pzg, Uba2

## regulation of small GTPase mediated signal transduction (GO:0051056)
Genes: gro, pod1, lolal, HDAC1, Lam, pnut, tgo

## regulation of smoothened signaling pathway (GO:0008589)
Genes: Chro, Ino80, gro, BubR1, jumu

## regulation of striated muscle tissue development (GO:0016202)
Genes: CycY, Git, Pak3

## regulation of transcription by RNA polymerase II (GO:0006357)
Genes: CycY, Akap200, BubR1, sti

## regulation of transcription regulatory region DNA binding (GO:2000677)
Genes: fs(1)h, ADD1, Wnt5

## regulation of triglyceride biosynthetic process (GO:0010866)
Genes: krimp, PolG1, Marcal1, CycD

## regulation of triglyceride metabolic process (GO:0090207)
Genes: krimp, PolG1, Marcal1, CycD


Collection: GO Biological Process GeneRIF Predicted zscore
